AGGCUUC
Mus musculus, miEAA, miRBase Seed family mature

microRNAs (2):
mmu-miR-344e-5p, mmu-miR-344h-5p
